ZNF772 (zinc finger protein 772)
Homo sapiens, TransmiR v3, ChIP-seq

Level 1: binding at a predicted promoter (38):
hsa-mir-10396a hsa-mir-12122 hsa-mir-12136 hsa-mir-1227 hsa-mir-1289-1 hsa-mir-1301 hsa-mir-1302-10 hsa-mir-1302-3 hsa-mir-153-1 hsa-mir-1538 hsa-mir-2467 hsa-mir-30c-1 hsa-mir-30e hsa-mir-3128 hsa-mir-340 hsa-mir-3648-2 hsa-mir-3680-2 hsa-mir-3913-1 hsa-mir-3913-2 hsa-mir-3921 hsa-mir-3939 hsa-mir-4440 hsa-mir-4441 hsa-mir-4485 hsa-mir-4520-2
hsa-mir-4728 hsa-mir-4793 hsa-mir-486-1 hsa-mir-5093 hsa-mir-5704 hsa-mir-626 hsa-mir-6728 hsa-mir-6752 hsa-mir-6787 hsa-mir-6789 hsa-mir-6835 hsa-mir-6859-2 hsa-mir-7-3

Level 2: binding at a promoter supported by high-throughput data (63):
- hsa-mir-1226
- hsa-mir-1253
- hsa-mir-1278
- hsa-mir-1292
- hsa-mir-1306
- hsa-mir-1914
- hsa-mir-2909
- hsa-mir-3115
- hsa-mir-3121
- hsa-mir-320a
- hsa-mir-3614
- hsa-mir-3618
- hsa-mir-3651
- hsa-mir-3662
- hsa-mir-3680-1
- hsa-mir-4263
- hsa-mir-4438
- hsa-mir-4448
- hsa-mir-4498
- hsa-mir-4503
- hsa-mir-4519
- hsa-mir-4644
- hsa-mir-4707
- hsa-mir-4727
- hsa-mir-4774
- hsa-mir-4782
- hsa-mir-4786
- hsa-mir-491
- hsa-mir-499a
- hsa-mir-5000
- hsa-mir-5001
- hsa-mir-5009
- hsa-mir-5089
- hsa-mir-5094
- hsa-mir-548ar
- hsa-mir-558
- hsa-mir-562
- hsa-mir-578
- hsa-mir-579
- hsa-mir-586
- hsa-mir-591
- hsa-mir-6070
- hsa-mir-6125
- hsa-mir-636
- hsa-mir-640
- hsa-mir-647
- hsa-mir-6512
- hsa-mir-6514
- hsa-mir-6516
- hsa-mir-6734
- hsa-mir-6759
- hsa-mir-6766
- hsa-mir-6780a
- hsa-mir-6802
- hsa-mir-6803
- hsa-mir-6804
- hsa-mir-6816
- hsa-mir-6859-3
- hsa-mir-6862-1
- hsa-mir-6866
- hsa-mir-762
- hsa-mir-877
- hsa-mir-943
